Cell type: T_b border reticular cells, Lymph node
Species: Mus musculus
Database: singleCellBase
Papers: Remodeling of light and dark zone follicular dendritic cells governs germinal center responses
Tissue: Lymph node

Markers, PMID 32424359 (3):
Ccl21a, Fmod, Ccl19
